Set: GOBP_NEGATIVE_REGULATION_OF_ACTIN_FILAMENT_POLYMERIZATION
Species: Mus musculus
Database: MSigDB 2026.2.Mm, GO biological process
Description: negative regulation of actin filament polymerization
Exact source: GO:0030837

Members (57):
Add2 Evl Mkks Lmod3 Capza1b Twf2 Kank4 Tmod4 Cfl1 Capza2 Gsn Lmod2 Vill Rdx Ssh2 Flii Tlr2 Capza1 Svil Lmod1 Capg Add1 Capza3 Kank1 Pecam1
Twf1 Pfn2 Tmsb4x Capzb Mtpn Capn1 Hip1r Ssh3 Prkcd Arfgef1 Add3 Cracd Tmod1 Vil1 Bbs4 Avil Ssh1 Fhod3 Cyrib Slit2 Scin Tmod3 Tpm1 Kank3 Myadm
Kank2 Carmil2 Carmil1 Tmsb15b2 Arpc2 Tmod2 Eps8
